Organism: Mus musculus
Source: SMPDB, Enrichment Map gene sets
Note: members projected from human orthologs

Genes (24):
- Agxt (alanine-glyoxylate aminotransferase)
- Alas1 (aminolevulinic acid synthase 1)
- Aldh2 (aldehyde dehydrogenase 2, mitochondrial)
- Amt (aminomethyltransferase)
- Cth (cystathionine gamma lyase)
- Dld (dihydrolipoamide dehydrogenase)
- Dmgdh (dimethylglycine dehydrogenase precursor)
- Gamt (guanidinoacetate methyltransferase)
- Gars1 (glycyl-tRNA synthetase 1)
- Gatm (glycine amidinotransferase (L-arginine:glycine amidinotransferase))
- Gcat (glycine C-acetyltransferase (2-amino-3-ketobutyrate-coenzyme A ligase))
- Gldc (glycine decarboxylase)
- Glyctk (glycerate kinase)
- Gnmt (glycine N-methyltransferase)
- Maoa (monoamine oxidase A)
- Phgdh (3-phosphoglycerate dehydrogenase)
- Psat1 (phosphoserine aminotransferase 1)
- Psph (phosphoserine phosphatase)
- Sardh (sarcosine dehydrogenase)
- Sars1 (seryl-tRNA synthetase 1)
- Sds (serine dehydratase)
- Shmt1 (serine hydroxymethyltransferase 1 (soluble))
- Shmt2 (serine hydroxymethyltransferase 2 (mitochondrial))
- Srr (serine racemase)

Pathway: Sarcosinemia
Identifier: SMP0000244
